Organism: Danio rerio
Source: Alliance of Genome Resources disease annotations
Evidence codes: IEA electronic annotation

Associated genes (1):
- cd27 (CD27 molecule): implicated via orthology, IEA based on CD27 (Hsa)

Disease: lymphoproliferative syndrome 2
A lymphoproliferative syndrome characterized by autosomal recessive inheritance, persistent symptomatic Epstein-Barr virus-associated viremia, hypogammaglobulinemia, and impairment in specific antibody function and that has material basis in homozygous mutation in the CD27 gene on chromosome 12p13.
Identifier: DOID:0060708
Synonyms: CD27 deficiency; LPFS2
Parent terms: is a autosomal recessive disease; is a lymphoproliferative syndrome
